# AMZ2

Organism: Homo sapiens
Source: miEAA, NPInter precursor

microRNAs (2):
hsa-mir-421 hsa-mir-122
